GO term: intracellular manganese ion homeostasis
Species: Mus musculus
Database: Gene Ontology annotations
Description: A homeostatic process involved in the maintenance of a steady state level of manganese ions within a cell.
Identifier: GO:0030026
Synonyms: cellular manganese ion homeostasis
Parent terms: is a intracellular monoatomic cation homeostasis; is a manganese ion homeostasis
Aspect: biological process
Evidence codes: IBA biological aspect of ancestor; IEA electronic annotation; IMP mutant phenotype; ISO sequence orthology; ISS sequence or structural similarity

Genes annotated directly (5):
- Atp2c1 (ATPase, Ca++-sequestering): involved in, ISS; ISO
- Slc11a1 (solute carrier family 11 (proton-coupled divalent metal ion transporters), member 1): involved in, IBA
- Slc11a2 (solute carrier family 11 (proton-coupled divalent metal ion transporters), member 2): involved in, IBA
- Slc30a10 (solute carrier family 30, member 10): involved in, IEA; ISO
- Slc39a8 (solute carrier family 39 (metal ion transporter), member 8): involved in, IMP PMID:28481222
